Organism: Homo sapiens
Source: miEAA, miRTarBase mature

microRNAs (2):
hsa-miR-877-3p hsa-miR-378a-5p

microRNA set: TCAF1
